Kennedy's disease
Rattus norvegicus, Alliance of Genome Resources disease annotations

A spinal muscular dystrophy that has material basis in an X-linked recessive expansion of CAG triplet repeats (glutamine) in exon 1 of AR gene encoding the androgen receptor.

Identifier: DOID:0060161
Synonyms: KD; Kennedy disease; Kennedys disease; Kennedy spinal and bulbar muscular atrophy; Kennedy Syndrome; SBMA
Parent terms: is a X-linked recessive disease; is a spinal muscular atrophy; is a Nervous System Heredodegenerative Disorders
Evidence codes: IEA electronic annotation

Associated genes (4):
- App (amyloid beta precursor protein): implicated via orthology, IEA based on APP (Hsa)
- Ar (androgen receptor): implicated via orthology, IEA based on AR (Hsa)
- Gdnf (glial cell derived neurotrophic factor): marker via orthology, IEA based on GDNF (Hsa)
- Psmb1 (proteasome 20S subunit beta 1): implicated via orthology, IEA based on Prosβ6 (Dme)
